Relations of Homo sapiens TBC1D2B in curated interaction databases, through Pathway Commons

TBC1D2B interacts with ALOX5 (IntAct/BioGRID) [PMID 28514442, 33961781]; APBB2 (IntAct/BioGRID) [PMID 26186194, 28514442, 33961781]; ASB6 (BioGRID) [PMID 33961781]; ATG16L1 (BioGRID) [PMID 37689310]; AURKB (BioGRID) [PMID 31586073]; BRK1 (BioGRID) [PMID 33961781]; C6orf141 (IntAct/BioGRID) [PMID 28514442, 33961781]; CAV3 (IntAct/BioGRID) [PMID 28514442, 33961781]; CCT8L2 (BioGRID) [PMID 33961781]; CEP120 (BioGRID) [PMID 33961781]; CEP89 (IntAct/BioGRID) [PMID 26638075]; CFAP184 (BioGRID) [PMID 33961781]; CIAO2A (BioGRID) [PMID 33961781]; CIB2 (BioGRID) [PMID 33961781]; CNOT9 (BioGRID) [PMID 29395067]; COG6 (IntAct/BioGRID) [PMID 28514442, 33961781]; CRYBB3 (BioGRID) [PMID 33961781]; D2HGDH (BioGRID) [PMID 33961781]; DHFR (BioGRID) [PMID 33961781]; ECT2 (BioGRID) [PMID 22990118]; EEF1AKMT2 (BioGRID) [PMID 33961781]; EEF1AKMT3 (BioGRID) [PMID 33961781]; ENTR1 (BioGRID) [PMID 29395067]; EVI5 (BioGRID) [PMID 33961781]; FAM120C (BioGRID) [PMID 29395067].
TBC1D2B interacts with GABARAP (IntAct) [PMID 20562859]; GABARAPL1 (IntAct/BioGRID) [PMID 20562859, 22354992]; GABARAPL2 (IntAct) [PMID 20562859]; GJA1 (BioGRID) [PMID 34079125]; GNB2 (BioGRID) [PMID 37689310]; GSTM3 (BioGRID) [PMID 33961781]; HNRNPCL2 (BioGRID) [PMID 33961781]; HSPB8 (BioGRID) [PMID 33961781]; INF2 (BioGRID) [PMID 33961781]; KIF14 (BioGRID) [PMID 31586073]; KLHL40 (IntAct/BioGRID) [PMID 28514442, 33961781]; KRT8 (BioGRID) [PMID 34079125]; LAMTOR1 (BioGRID) [PMID 34079125]; LOXL2 (BioGRID) [PMID 33961781]; LURAP1 (BioGRID) [PMID 33961781]; LZTS2 (BioGRID) [PMID 29395067]; MAP1LC3A (BioGRID) [PMID 22354992]; MAP1LC3B (IntAct) [PMID 20562859]; MAP1LC3C (IntAct) [PMID 20562859]; MKS1 (IntAct/BioGRID) [PMID 26638075]; MTDH (BioGRID) [PMID 22199357]; NAA11 (BioGRID) [PMID 33961781]; NPAS1 (BioGRID) [PMID 33961781]; NRSN1 (BioGRID) [PMID 33961781]; NT5C (BioGRID) [PMID 33961781].
TBC1D2B interacts with OFD1 (IntAct/BioGRID) [PMID 26638075]; PAK5 (IntAct/BioGRID) [PMID 28514442, 33961781]; PFN1 (BioGRID) [PMID 34079125]; PPM1M (BioGRID) [PMID 33961781]; PPP4R1L (BioGRID) [PMID 33961781]; PRPS2 (BioGRID) [PMID 33961781]; PSMC3 (IntAct/BioGRID) [PMID 26186194, 28514442, 33961781]; PTCD3 (IntAct/BioGRID) [PMID 28514442, 33961781]; QKI (BioGRID) [PMID 33961781]; RAB11A (BioGRID) [PMID 34079125, 37232246]; RAB25 (BioGRID) [PMID 37232246]; RAB35 (BioGRID) [PMID 34079125]; RAB4A (BioGRID) [PMID 34079125]; RAB5A (BioGRID) [PMID 34079125]; RAC1 (BioGRID) [PMID 31871319]; RAC3 (BioGRID) [PMID 31871319]; RAD51B (BioGRID) [PMID 33961781]; RFXANK (BioGRID) [PMID 33961781]; RHOB (BioGRID) [PMID 34079125]; RHOG (BioGRID) [PMID 31871319]; RND1 (BioGRID) [PMID 31871319]; RND2 (BioGRID) [PMID 31871319]; S100A6 (IntAct/BioGRID) [PMID 28514442]; SNTB2 (BioGRID) [PMID 33961781]; SNX16 (BioGRID) [PMID 33961781].
TBC1D2B interacts with SOHLH1 (BioGRID) [PMID 33961781]; STAT3 (IntAct) [PMID 34591642]; SULT1C4 (BioGRID) [PMID 33961781]; SYNPO2L (BioGRID) [PMID 33961781]; TFR2 (BioGRID) [PMID 33961781]; THBS3 (BioGRID) [PMID 26186194]; TRDMT1 (IntAct/BioGRID) [PMID 21988832]; TRIM25 (BioGRID) [PMID 29117863]; TRIM37 (BioGRID) [PMID 32908313]; UBXN6 (BioGRID) [PMID 33961781]; VASP (BioGRID) [PMID 34079125]; VPS33A (BioGRID) [PMID 29778605]; WASHC3 (IntAct/BioGRID) [PMID 28514442, 33961781]; WHAMMP3 (BioGRID) [PMID 33961781]; XPO1 (BioGRID) [PMID 26673895].